Organism: Mus musculus
Source: Enrichr library ChEA 2022
Set type: target genes near binding peaks of a transcription factor in ChIP experiments
Resource: https://maayanlab.cloud/chea3/

Genes (2142):
A4galt, Aaas, Aacs, Aanat, Aars2, Abca4, Abcb4, Abcc12, Abcc4, Abcd4, Abhd2, Ablim1, Acacb, Acbd4, Acbd6, Accs, Accsl, Ace, Acer1, Acer2, Acot6, Acp6, Acrv1, Acsl6, Actb,
Actg1, Actl6b, Actn1, Actn2, Actr2, Acvrl1, Adad2, Adam7, Adamts14, Adamts4, Adcy5, Adcyap1, Adipoq, Adra1a, Adra2a, Adra2c, Adrb3, Aebp2, Aff1, Afg2a, Afmid, Agpat5, Agtpbp1, Ahdc1, Aipl1,
Ajap1, Akap13, Aktip, Alb, Aldh7a1, Aldoa, Alg10, Alk, Alkbh5, Alox5ap, Alpl, Ambp, Ampd3, Amph, Anapc5, Ang, Angpt4, Angptl6, Angptl7, Ank1, Ankrd24, Ankrd33, Ankrd37, Ankrd45, Ankrd52,
Anks1b, Anks6, Ano1, Ano6, Anxa4, Dao, Ap1m1, Ap2a1, Ap3b1, Ap3b2, Ap4e1, Apaf1, Apc, Apob, Apol6, Arap2, Arap3, Arhgap11a, Arhgap24, Arhgap27, Arhgap5, Arhgef10l, Arhgef19, Arhgef3, Arhgef38,
Arid3a, Arid5b, Arl10, Arl15, Arl3, Arl5c, Arl6ip6, Armc9, Arrb1, Arrdc3, Arrdc5, Asb1, Asb17, Asb2, Asf1b, Asl, Asns, Asrgl1, Atcay, Atf4, Atf7ip, Atf7ip2, Atg2a, Atl1, Atl2,
Atp2a2, Atp2b2, Atp2b4, Atp6v0a2, Atp6v1b1, Atp6v1d, Atp6v1h, Atp8b2, Atp8b3, Atp9a, Atrnl1, Atxn1, Atxn2, Atxn7l1, Aurkaip1, Auts2, Azin1, B3gnt6, B4galnt1, B4galnt2, B4galnt3, B4galnt4, Bach1, Baiap2, Bak1,
Banf2, Barhl1, Barhl2, Basp1, Bbs1, Bbs10, Bbx, Bcam, Bcan, Bcap29, Bcdin3d, Bcl11a, Bcl2l11, Bcl3, Bcl7a, Bcl9, Bdh1, Bdkrb2, Begain, Best2, Bhlha9, Bhlhe23, Birc3, Birc6, Blvrb,
Bmp7, Bmpr1b, Bod1, Bok, Brms1l, Bsn, Btbd9, Btn2a2, Btrc, Bzw1, C1qa, C1ql2, C4a, Cabp7, Cacna1a, Hpca, Cacna1e, Cacna1h, Cacna1i, Cacna2d4, Cacnb3, Cacng1, Cacng2, Cacng3, Cacng5, Cadm3,
Cadps, Calb1, Cald1, Calm1, Caln1, Camk2g, Camkk2, Camta1, Cand2, Capn11, Capn13, Capns1, Caprin1, Capza3, Cartpt, Casr, Casz1, Cblc, Cbll1, Cbln4, Cbr3, Cbx5, Cbx6, Ccdc110, Ccdc158,
Ccdc25, Ccdc28b, Ccdc40, Ccdc47, Ccdc54, Ccdc57, Ccdc6, Ccdc60, Ccdc63, Ccdc73, Ccdc90b, Cckar, Ccl17, Ccl2, Ccl26, Ccnd1, Ccnd2, Ccnd3, Ccne1, Ccnl1, Ccr7, Cd2, Cd244a, Cd300a, Cd300e,
Cd300lf, Cd320, Cd83, Cd8a, Cd9, Cdc123, Cdc42ep1, Cdc42ep5, Cdc42se2, Cdca8, Cdh10, Cdh26, Cdh4, Cdh9, Cdk1, Cdk11b, Cdk15, Cdk4, Cdk5r2, Cdk9, Cdkl2, Cdkn1a, Cdkn2b, Cdr2l, Cds2,
Cdsn, Cdx1, Cdx2, Celf4, Celsr2, Celsr3, Cenpa, Cenpf, Cenpv, Cep170, Cep55, Cep57l1, Cep70, Cep78, Cercam, Cga, Cgrrf1, Chchd3, Chd5, Chd9, Chga, Chgb, Chl1, Chmp4c, Chmp5,
Chmp6, Chn2, Chrac1, Chrd, Chrm4, Chrna1, Chst1, Chst3, Chst8, Chst9, Churc1, Cidea, Ciita, Cimap1c, Cirbp, Ckap2l, Cldn14, Cldn3, Cldn5, Clec11a, Clec2l, Clip2, Clip3, Clk2, Clmn,
Clpb, Clps, Clptm1, Clvs1, Clvs2, Cmklr1, Cnga3, Cnn2, Cnn3, Cnot10, Cnot4, Coch, Col11a2, Col13a1, Col16a1, Col18a1, Col4a1, Col5a1, Col6a6, Colq, Commd7, Comtd1, Cops6, Cops7a, Cops7b,
Coq5, Cox10, Cox19, Cplx2, Cpm, Cpn2, Cpne4, Cpne5, Cpne8, Cpne9, Cpsf6, Cpt1a, Cpt1b, Cpz, Creb3l1, Creb3l2, Creb3l3, Crebbp, Crhr1, Crhr2, Crip2, Crlf2, Crmp1, Crtac1, Cry1,
Cryba1, Cryba2, Csf2ra, Csnk1e, Csnk2a1, Csrp1, Cstf1, Ctbp1, Ctbp2, Ctdsp1, Gip, Ctdsp2, Ctif, Ctnnbl1, Ctsd, Ctxn2, Cux2, Cxcr1, Cxxc5, Cyb5r1, Cyb5r4, Cybrd1, Cyld, Cpn1, Cyp26c1, Cyp46a1,
Cyth1, Cyth4, D2hgdh, Dab1, Dact1, Dact3, Dazl, Dbh, Dbx1, Dbx2, Dcaf11, Dcaf4, Dchs1, Dctn2, Dctn6, Ddc, Ddhd1, Ddit4, Ddr1, Ddx52, Ddx6, Degs2, Dennd1b, Dennd2c, Dennd5b,
Derl1, Derl3, Dgat2, Dgkz, Cit, Dhdds, Dhdh, Hrh2, Dhx35, Dhx40, Dido1, Diras1, Diras2, Disp2, Dlc1, Dlg1, Dlg2, Dlg5, Dlgap2, Dlgap3, Dlgap4, Dlx3, Dmrt1, Dmrta2, Dmrtc2, Dnajb12,
Dnajb9, Dnajc12, Dnajc18, Dnajc24, Dnajc5, Dnajc6, Dnase1, Dnmbp, Dnmt3l, Dnpep, Doc2b, Dock9, Dok5, Dpm1, Dpp6, Dppa3, Drd2, Drd3, Dscc1, Dsg3, Dstn, Dtx4, Dusp1, Dusp3, Dym,
Dync1i1, Dync2li1, Dyrk1a, Dysf, Dytn, E2f2, E2f7, Ece1, Edem1, Edn1, Edn2, Ednrb, Eef1a2, Eeig1, Efcab6, Efnb3, Efr3b, Egln3, Egr4, Lbp, Ehmt1, Eid2, Eid3, Eif2ak4, Eif2d,
Eif3i, Eif4g1, Eif4h, Eif5a2, Elavl2, Elfn1, Elmo1, Elp4, Emb, Eml2, Emp3, Enah, Enc1, Enho, Enpp7, Ensa, Epas1, Epb41l1, Epc2, Epha10, Epha2, Epha8, Ephb2, Ephx1, Ephx2,
Ephx3, Epm2a, Erc2, Eri3, Erich1, Errfi1, Esd, Esm1, Esrrb, Etnk1, Ets2, Etv4, Evx2, Exd1, Exoc4, Exoc6b, Extl1, Extl3, Eya2, Ezr, F2r, Fabp3, Fabp6, Fahd2a, Fam107b,
Fam114a2, Fam131c, Fam13c, Fam151a, Fam161a, Fam163a, Fam167a, Fam171a2, Fam178b, Fam25a, Fam3c, Fam43a, Fam43b, Fam53a, Fam53b, Fam72a, Fam78b, Fank1, Fbll1, Fbrsl1, Fbxl16, Fbxl18, Fbxl7, Fbxo2, Fbxo27,
Fbxo28, Fbxo45, Fbxo46, Fbxw11, Fcho1, Fermt2, Fes, Fgd2, Fgd5, Fgf14, Fgf17, Fgf4, Fgf5, Fgf9, Fgfr4, Fgr, Ficd, Figla, Fignl2, Fis1, Fitm2, Fiz1, Fkbp5, Flnb, Flrt1,
Fosb, Foxd3, Foxi3, Foxj3, Foxk1, Foxo3, Foxo6, Foxp1, Foxp4, Frat1, Frmd4a, Fscn1, Fstl5, FUT10, Fut9, Fxn, Fzd10, Fzd2, Fzd5, Gaa, Gabbr1, Gabbr2, Gabrb3, Gabrg2, Gad1,
Gad2, Gadd45a, Gadd45b, Gak, Gal3st3, Galm, Galnt1, Galnt10, Galnt9, Galr1, Gan, Gapt, Gas2l3, Gbx1, Gcc1, Gdap1, Gdap1l1, Gdf15, Get4, Gfod1, Gfra1, Git1, Gja1, Gja10, Gjb3,
Gkn1, Gli1, Gli2, Glo1, Glp1r, Glra1, Glra3, Glrb, Glrx5, Gls2, Glt1d1, Gltpd2, Gmps, Gna15, Gnai1, Gnb4, Gng2, Gng4, Golga7, Golga7b, Golgb1, Gorasp2, Got1, Got2, Gpa33,
Gpam, Gpat2, Gpatch3, Gpbp1, Gpd2, Gphn, Gpr137c, Gpr141, Gpr158, Gpr179, Gpr180, Gpr37l1, Gpr4, Gpr6, Gpr61, Gpr68, Gprc5a, Gprc5b, Gps2, Gpx5, Gpx7, Gramd1a, Grap2, Grb10, Grhl3,
Grhpr, Gria1, Grid2ip, Grifin, Grik3, Grik5, Grin2a, Grin2c, Grip1, Grm4, Grpel2, Gsc, Gstp1, Gstz1, Gsx1, Gtf2ird1, Gtf3a, Gtf3c4, Gtpbp3, Gucy2d, Gxylt2, Haao, Hadha, Hapln3, Has3,
Hcn2, Hcrt, Hdac2, Hdgf, Heatr1, Heatr5a, Hebp2, Hectd2, Hecw1, Heg1, Helb, Helz, Herc1, Hes1, Hes2, Hes3, Hes7, Hesx1, Hexb, Hhat, Hhex, Hic1, Hipk4, Hmbox1, Hmg20b,
Hmga1, Hmgb4, Hmgcs2, Hmox2, Hnf4g, Hnrnpa3, Hnrnpd, Cpd, Homer3, Hoxa1, Hpdl, Hps6, Hpx, Hrk, Hs2st1, Hs3st2, Hsbp1, Hsd17b14, Hsd17b6, Hsp90aa1, Hspa5, Hspb1, Hspb9, Hspg2, Htr1f,
Htr3a, Htr5a, Htr7, Dap, Ica1l, Id1, Id2, Ide, Ier3ip1, Ier5, Iffo1, Ifi27, Ifnar2, Ifnk, Igf1r, Igf2bp1, Igf2bp2, Igf2bp3, Igfbp4, Igsf10, Igsf21, Igsf8, Ihh, Ikzf2, Il17d,
Il31ra, Il5, Il9r, Ildr2, Ina, Inf2, Ing4, Inhbb, Inhbc, Ino80c, Inpp5a, Insl3, Insm1, Insm2, Ints1, Ints12, Intu, Ip6k3, Ipmk, Ipo5, Iqsec1, Iqsec3, Irf5, Irx2, Isg20l2,
Itga9, Itgb3, Itgb6, Itpk1, Itpr3, Itsn2, Izumo2, Jak3, Jakmip1, Jam2, Jarid2, Josd1, Jsrp1, Jup, Kalrn, Kank1, Kat2b, Katna1, Kcmf1, Kcna3, Kcnab2, Kcnc3, Kcnd3, Kcne2, Kcng1,
Kcnh2, Kcnh3, Elk3, Kcnip1, Kcnj15, Kcnj6, Kcnk12, Kcnk6, Kcnmb2, Kcnn1, Kcnn3, Kcns2, Kctd1, Kctd15, Kctd20, Kctd5, Kctd6, Kctd7, Kdm4a, Kdm4c, Khdrbs1, Kif14, Kif1a, Kif22, Kif26a,
Kif27, Kif5b, Kifap3, Kirrel2, Kl, Klc1, Klc2, Klf12, Klf13, Klf14, Klf3, Klhdc7a, Klhdc8a, Klhl25, Klhl29, Klhl3, Klhl38, Klhl7, Klhl8, Klk14, Kpnb1, Kras, Kremen1, Krt14, Krt86,
Krtdap, Ksr1, Ksr2, Kynu, L1cam, L1td1, L3mbtl2, Lag3, Lama2, Lamc1, Laptm5, Larp1, Lasp1, Lck, Lcor, Ldhd, Ldlrad3, Lefty2, Lemd2, Lemd3, Letmd1, Lfng, Lgals12, Lgi1, Lgi2,
Lgr5, Lhfpl3, Lhfpl4, Lhx2, Lhx5, Lif, Lifr, Lig1, Limk1, Limk2, Lin28a, Lingo2, Lmnb1, Lmo1, Lmo2, Lmo7, Loxl4, Lpcat3, Lrat, Sap25, Lrfn3, Lrig1, Lrit2, Lrp1, Lrp11, Lrp3,
Lrrc20, Lrrc25, Lrrc27, Lrrc30, Lrrc4, Lrrc4c, Lrrc52, Lrrc61, Lrrfip1, Lrrn2, Lrrtm3, Lrtm2, Lsm14a, Lsm6, Ltbp4, Ly6e, Ly6k, Ly86, Lynx1, Lypd5, Lyrm7, Lysmd3, Mab21l2, Mad1l1, Mad2l1bp,
Madcam1, Maff, Mafk, Malt1, Man1c1, Man2b2, Manba, Maneal, Mansc1, Map1lc3a, Map2k2, Map2k5, Map3k2, Map4k3, Map4k4, Mapk8ip1, Mapk8ip2, Mapk9, Mapkapk5, Mapkbp1, Mapre3, Marco, Marveld1, Matn1, Matn2,
Matn4, Mbd4, Mbl2, Mboat1, Mboat2, Mc3r, Mcl1, Mcm10, Mdfi, Mdga1, Med13l, Med23, Med4, Mef2d, Mei1, Meis2, Meis3, Melk, Mesp1, Metap1d, Metrn, Mettl16, Mettl6, Mex3b, Mex3d,
Mfap5, Mfng, Mga, Mgat3, Mgat5b, Mib2, Mical1, Midn, Mier3, Mkln1, Mkrn1, Mkx, Mlana, Mlf1, Mllt6, Mlxip, Mlxipl, Mmp19, Mmp24, Mmp28, Mmrn2, Mms22l, Mn1, Mnt, Mos,
Mog, Morc1, Morn1, Mov10l1, Mpped1, Mrm1, Mrpl12, Mrpl32, Mrpl44, Mrpl52, Mrps18c, Mrps31, Mrps33, Mrps5, Mrps6, Mrto4, Msi2, Msmb, Mta3, Mtch1, Mtdh, Mtf1, Mtmr12, Mtss1, Mtus2,
Mvk, Mxd1, Mxd3, Myb, Mybpc3, Mycn, Myh14, Myl10, Myl2, Myl9, Myo10, Myo18a, Myo18b, Myo1a, Myo1b, Myo1e, Myo1d, Myo1h, Myom3, Myt1, Myt1l, Mzt1, N4bp1, N4bp2, Naa25,
Naaa, Nab2, Nacc2, Naglu, Nagpa, Nanog, Nap1l1, Nap1l5, Narf, Nars2, Nav1, Nav2, Ncan, Ncapd2, Ncbp2, Ncf1, Ncln, Ncoa3, Ncoa7, Ncs1, Ndfip1, Ndufa6, Ndufaf4, Ndufb4, Ndufb5,
Ndufb8, Ndufs1, Ndufs7, Necap1, Nedd4l, Nefh, Nefl, Nefm, Nek8, Neurod1, Neurod2, Neurog3, Nfam1, Nfatc2, Nfatc4, Nfe2l1, Nrf1, Nfic, Nfkb2, Nfkbia, Ngdn, Ngfr, Nid2, Nif3l1, Ninj2, Nipal4,
Nipbl, Nipsnap1, Nlrp6, Nmnat2, Nms, Nmur2, Nnat, Nodal, Nol11, Arc, Nop14, Nos1, Nosip, Notum, Nova2, Npas1, Npc1l1, Npdc1, Nphp4, Npm1, Nppb, Npr1, Nptx1, Nptx2, Nptxr,
Nr1d1, Nr2e1, Nr4a1, Nr5a2, Nrarp, Nrcam, Nrg2, Nrg3, Nrsn2, Nrtn, Nrxn1, Nrxn2, Nrxn3, Nsd1, Ntng1, Ntrk2, Ntsr2, Nuak2, Nudt1, Nudt19, Nudt5, Nufip1, Numbl, Nup160, Nup210,
Nxph1, Nxph2, Nxph3, Oas2, Ociad2, Ogdhl, Olfm3, Olfm4, Oma1, Onecut2, Opa1, Opa3, Optc, Id3, Oscar, Otog, Otop3, Otud1, Otud4, Otud7b, Ovol1, Oxa1l, P2rx6, P4ha1, Pabpc1,
Pacrg, Pacsin1, Padi1, Padi3, Pah, Pak1ip1, Palm3, Pank3, Papln, Papola, Pag1, Paqr8, Pard6b, Parp1, Parp10, Parp9, Patz1, Pax2, Pax4, Pax5, Pax8, Paxip1, Pbx3, Pcbd1, Pcbp1,
Pcbp3, Pcca, Pcdh1, Pcdh8, Pcdhb1, Pcdhgb7, Pcif1, Pclo, Pcsk6, Pdcd2l, Pdcd6ip, Pde2a, Pde4a, Pde8a, Pde9a, Pdik1l, Pdk4, Pdpn, Pdyn, Pdzrn3, Pebp1, Pecam1, Pef1, Peg10, Pex14,
Pex5l, Pgrmc2, Pgs1, Phactr4, Phc1, Phf2, Phf20, Phf21b, Phkg1, Phldb3, Phospho2, Phtf2, Phyh, Phyhipl, Pi4k2b, Pias2, Pigh, Pigl, Pigm, Pign, Pik3ap1, Pik3c3, Pik3cg, Pik3ip1, Pik3r2,
Pik3r5, Pim1, Pink1, Pirt, Pisd, Pitpna, Pitpnc1, Pitpnm2, Pitx3, Pkdcc, Pak1, Pla2g2e, Plau, Plce1, Plch2, Pld1, Plekhf1, Plekhf2, Plekhg1, Plekhg5, Plekhh2, Plod3, Plxdc1, Plxdc2, Plxna4,
Plxnb2, Pmaip1, Pmepa1, Pnoc, Podxl, Polr1b, Rpa2, Polr2b, Polr2e, Polr2j, Polr3e, Polr3gl, Polr3h, Pom121l12, Pomc, Pomt1, Pop5, Popdc1, Pou2f1, Pou2f2, Pou3f1, Pou3f2, Pou4f3, Pou5f1, Pou6f1, Ppcs,
Ppfibp2, Ppid, Ppif, Ppil1, Ppm1a, Ppm1b, Ppm1e, Ppm1f, Ppp1cb, Ppp1cc, Ppp1r12c, Ppp1r13l, Ppp1r14a, Ppp1r14b, Ppp1r1a, Ppp1r1b, Ppp1r9b, Ppp2r2c, Ppp2r5c, Ppp4r1, Ppp6c, Pptc7, Prap1, Prdm11, Prdm14,
Prdm16, Prdm2, Prdm5, Prdx5, Prex1, Prex2, Prf1, Mbp, Prkcb, Prkci, Prkcz, Prkrip1, Prmt8, Prom2, Prpf18, Prpsap1, Prr14, Prr19, Prr5, Prrc2b, Prrt3, Prune2, Psd2, Psd4, Psen2,
Psip1, Psma6, Psmb2, Psmb7, Psmd12, Psmd3, Psmd9, Psme3, Psmf1, Ptch1, Ptch2, Ptchd3, Ptgdr, Ptges, Ptges2, Pgf, Ptgis, Pthlh, Ptk2b, Ptms, Ptov1, Ptp4a1, Ptp4a2, Ptpn11, Ptpn20,
Ptprd, Ptprf, Ptprj, Ptprn, Ptprn2, Ptpru, Pura, Pwwp2a, Pxk, Pmp22, Pxmp4, Pzp2, Qprt, Qrfp, Qsox2, Rab11a, Rab11fip3, Rab11fip4, Rab12, Rab14, Rab21, Rab2a, Rab2b, Rab37, Rab39b,
Rab3gap2, Rab3ip, Rabac1, Rabep2, Rabggta, Rabif, Rad23b, Rai1, Ralb, Ralgps1, Ramp2, Ranbp3l, Ranbp6, Rap1b, Rap1gap, Rapgef1, Rapgef4, Rapgefl1, Rarg, Rasgrp1, Rasgrp3, Rasl11a, Rassf3, Rbak, Rbfa,
Rbfox2, Rbfox3, Rbks, Rbm19, Rbm45, Rbmxl2, Rbpj, Rbpms, Rbx1, Rcan2, Rcc2, Rcor2, Rd3, Rdh13, Reep3, Relb, Rell1, Rell2, Reln, Resp18, Rest, Rfc2, Rfc5, Rfng, Rfx2,
Rfx8, Rfxank, Rgr, Rgs6, Rgs8, Rhbdd2, Rhbdl3, Rhbg, Rhcg, Rhd, Rhebl1, Rhof, Rhpn2, Rilp, Rimbp2, Rims2, Rims3, Rims4, Rin1, Riok1, Riok2, Ripply3, Rlbp1, Rnd1, Rnd2,
Rnd3, Rnf112, Rnf125, Rnf130, Rnf144b, Rnf168, Rnf17, Rnf19b, Rnf2, Rnf220, Rnf32, Rnf34, Rnf41, Rnf44, Rnh1, Rnmt, Rnpepl1, Robo1, Romo1, Ropn1, Rpap3, Rph3a, Rpl18, Rpl38, Rpl5,
Rpp25, Rpp38, Rprml, Rps10, Rps14, Rps16, Rps17, Rps19bp1, Rps21, Rps24, Rps29, Rps6ka1, Rragd, Rreb1, Rrm2b, Rrn3, Rrp1, Rrp1b, Rrs1, Rsph1, Rtbdn, Rtel1, Rtf1, Rtkn2, Rtn2,
Rtn4, Rtp1, Rundc3a, Runx3, Rusc2, Rwdd3, Rxfp2, Rxra, Rybp, Ryr1, S100a7a, Cabp1, S1pr1, Sack1d, Sacs, Sall3, Sall4, Samm50, Sap30l, Sash1, Sbk1, Scamp5, Scarb1, Scarb2, Scg2,
Scg3, Schip1, Scn10a, Scn8a, Scnn1a, Scnn1g, Scrt1, Scube1, Scube3, Sec14l1, Sec14l2, Sec14l3, Sec14l4, Sec22a, Sec23a, Sec23ip, Sec31a, Sema3d, Sema4d, Sema5b, Senp3, Serinc2, Serp2, Serpinf2, Serpini1,
Sertad4, Setmar, Setx, Sez6, Sez6l2, Sap130, Sfswap, Sgk1, Sgpp1, Sgsm1, Sgsm2, Sgta, Sh2b2, Sh3bgrl3, Sh3pxd2b, Sh3rf3, Shank2, She, Shf, Shisa7, Shox2, Shprh, Shq1, Shroom3, Siah2,
Sidt1, Sik1, Sipa1l3, Sirt4, Sit1, Six6, Ska1, Skap1, Ski, Skor2, Slain2, Slamf9, Slc10a7, Slc12a5, Slc13a3, Slc15a4, Slc16a14, Slc16a3, Slc17a5, Slc17a6, Slc17a7, Slc17a9, Slc19a1, Slc1a5, Slc22a12,
Slc22a16, Slc23a2, Slc24a2, Slc24a5, Slc25a22, Slc25a26, Slc25a3, Slc25a31, Slc25a33, Slc26a7, Slc29a1, Slc29a4, Slc2a1, Slc2a3, Slc2a8, Slc2a9, Slc30a1, Slc31a2, Slc32a1, Slc33a2, Slc34a1, Slc34a3, Slc35b4, Slc35c1, Slc35d1,
Slc37a1, Slc38a1, Slc38a2, Slc38a4, Slc38a9, Slc39a3, Slc46a3, Slc47a1, Slc4a3, Slc5a11, Slc5a3, Slc61a1, Slc67a1, Slc6a11, Slc6a5, Slc6a6, Slc7a14, Slc7a1, Slc7a7, Slc8a2, Slc8a3, Slco1c1, Slco2b1, Slco3a1, Slco5a1,
Slit1, Slmap, Smarcal1, Smarcd1, Smg6, Smoc1, Smpd4, Smpdl3b, Smtn, Smurf1, Smyd1, Snap25, Snapc3, Snca, Sncb, Sncg, Snrnp200, Snrpe, Snrpf, Snx10, Snx16, Snx18, Snx24, Snx25, Snx4,
Snx9, Soat2, Sobp, Socs2, Socs3, Sod3, Sorbs1, Sorcs3, Sost, Sox14, Sox18, Sox30, Sox4, Sox5, Sp1, Sp110, Sp3, Sp7, Spata18, Spata2, Spata21, Spdef, Specc1l, Sphk1, Spire1,
Spmip8, Spns3, Spock1, Spock2, Spop, Spred3, Spry2, Spry4, Spsb1, Spsb4, Sptlc3, Src, Srd5a1, Srgap3, Srl, Srm, Srp9, Srrm1, Srrm3, Srrm4, Ssbp3, Ssbp4, Ssr3, Sst, Sstr5,
St3gal6, St6galnac5, St8sia2, St8sia3, St8sia4, Stac2, Stard10, Stat4, Stat5a, Stk32b, Stk32c, Stmn2, Stmn3, Ston2, Strap, Stx1a, Stx2, Suds3, Sulf1, Sulf2, Sult4a1, Sult6b1, Sun1, Sun5, Svil,
Sycp2, Syde2, Sympk, Syn2, Sync, Syngr4, Syt1, Syt15, Syt2, Syt3, Syt6, Syt7, Syt9, Sytl1, Tab2, Tac4, Tada1, Taf1b, Taf8, Tas1r3, Tasp1, Tatdn2, Tbata, Tbc1d1, Tbc1d14,
Tbc1d15, Tbc1d30, Tbc1d5, Tbcd, Tbkbp1, Tbl1xr1, Tbx21, Tbx3, Tbx6, Tcea3, Tcerg1l, Tcf15, Tcf19, Tcf7, Tcfl5, Tchp, Tcp11l2, Tcp11, Tctn2, Tekt2, Tesc, Tesk2, Tex101, Tex2, Tex264,
Tfb2m, Tgfb2, Tgif1, Thoc1, Thoc5, Thop1, Thra, Thtpa, Thy1, Tiam1, Tiam2, Timcc, Timp3, Tinf2, Tk1, Tlcd1, Tle3, Tlr2, Tm9sf3, Tm9sf4, Tmc7, Tmcc2, Tmcc3, Tmco1, Tmed2,
Tmed9, Tmem106a, Tmem115, Tmem120b, Tmem121, Tmem126a, Tmem126b, Tmem131, Tmem132b, Tmem132c, Tmem134, Tmem145, Tmem150c, Tmem151a, Tmem163, Tmem191, Tmem198, Tmem200c, Tmem201, Tmem212, Tmem217, Tmem220, Tmem232, Tmem44, Tmem50a,
Tmem50b, Tmem63b, Tmem64, Tmem86b, Tmod3, Tmprss11a, Tmprss6, Tmx1, Tnfrsf19, Tnfrsf1b, Tnfrsf21, Tnik, Tnnt1, Tnr, Tnrc18, Tnrc6b, Tns3, Tob1, Tom1l2, Top1, Top2b, Tor1aip2, Tor1b, Tpd52, Tpk1,
Tpo, Tpp2, Tra2b, Trappc1, Trem2, Trh, Trim17, Trim24, Trim25, Trim27, Trim31, Trim44, Trim50, Trim52, Trim56, Trim7, Trim72, Trim9, Trio, Trip12, Trmt6, Trpc7, Trpm3, Tsc22d1, Tsen2,
Tsen54, Tshz2, Tshz3, Tsnaxip1, Tspan15, Tspan33, Tspan5, Tspyl1, Ttc22, Ttc23, Ttc29, Ttc39a, Ttc39b, Ttc9b, Tti1, Ttll11, Ttll12, Ttyh1, Ttyh2, Tuba1a, Tubb3, Tube1, Tubgcp3, Tufm, Tulp1,
Tulp4, Twsg1, Txn2, Txnl1, Txnrd3, Ubac2, Ubb, Ube2k, Ube2q1, Ube2ql1, Ubr7, Ubxn1, Ubxn10, Uchl5, Uck2, Ucn, Ufsp2, Uggt2, Umodl1, Unc119b, Unc5a, Unc5b, Unc5cl, Unc5d, Unc79,
Upk3b, Upp2, Usp22, Usp24, Usp30, Usp33, Usp5, Usp6nl, Utf1, Vamp3, Vangl1, Vapa, Vdac1, Vdac2, Vegfa, Vgf, Vgll3, Vgll4, Vim, Vip, Vit, Vpreb1a, Vps13b, Vps16, Vps33a,
Vrk1, Vrk3, Vrtn, Vsig10, Vstm2b, Vstm2l, Vtcn1, Vti1a, Vtn, Vwa5b1, Vwc2l, Vwf, Wasf1, Wasf2, Wdfy3, Wdhd1, Wdr11, Wdr38, Wdr5, Wdr7, Wdr73, Wee1, Whrn, Wipf1, Wnt10a,
Wnt2b, Wnt4, Wnt6, Wnt7b, Wwc1, Wwp2, Xbp1, Xkr4, Xkr7, Xpa, Xpo1, Rad51, Xylt1, Ybey, Ydjc, Yeats4, Yif1a, Yipf5, Ypel2, Ypel5, Ywhah, Ywhaq, Ywhaz, Yy1, Zar1l,
Zbtb10, Zbtb24, Zbtb41, Zbtb43, Zbtb45, Zbtb6, Zbtb7c, Zbtb8a, Zc3h12a, Zc3h13, Zc3h14, Zc3h15, Zcchc3, Zcchc7, Zdbf2, Zdhhc11, Zdhhc12, Zdhhc22, Zeb1, Zfat, Zfp2, Zfp512b, Zfp64, Zfp82, Zfpm1,
Zfr, Zfyve27, Zkscan2, Zmat3, Zmat4, Zmym2, Zmynd8, Znrf2, Znrf4, Zpbp2, Zyg11b

Set: RCOR3 21632747 ChIP-Seq MESCs Mouse
Study: PMID:21632747
